Organism: Homo sapiens
Source: Probes & Drugs

Targets (9):
- KMT2A (lysine methyltransferase 2A): biochemical pActivity 4.8
- ALDH1A1 (aldehyde dehydrogenase 1 family member A1): biochemical pActivity 4.55
- MAPT (microtubule associated protein tau): biochemical pActivity 5.4
- NPSR1 (neuropeptide S receptor 1): biochemical pActivity 4.9
- LNPEP (leucyl and cystinyl aminopeptidase): cellular pActivity 5.11
- MEN1 (menin 1): biochemical pActivity 4.8
- FFP: biochemical pActivity 4.6
- MAPK1 (mitogen-activated protein kinase 1): biochemical pActivity 4.75
- RORC (RAR related orphan receptor C): biochemical pActivity 4.45

Compound: WAY-300916
